GO term: 1-acylglycerophosphoserine O-acyltransferase activity
Species: Drosophila melanogaster
Database: Gene Ontology annotations
Description: Catalysis of the reaction:a 1-acyl-sn-glycero-3-phospho-L-serine + an acyl-CoA = a 1,2-diacyl-sn-glycero-3-phospho-L-serine + CoA.
Identifier: GO:0106263
Parent terms: is a acyltransferase activity, transferring groups other than amino-acyl groups
Aspect: molecular function
Evidence codes: IEA electronic annotation

Genes annotated directly (1):
- nes (nessy): enables, IEA
